Organism: Homo sapiens
Source: Harmonizome dataset Pathway Commons Protein-Protein Interactions
Set type: interacting protein
Association: protein-protein associations from low-throughput or high-throughput protein-protein interaction data
Measurement: association by data aggregation

Genes (34):
- CDKN1A (cyclin dependent kinase inhibitor 1A)
- S100A8 (S100 calcium binding protein A8)
- TWF2 (twinfilin actin binding protein 2)
- CBFB (core-binding factor subunit beta)
- ACACA (acetyl-CoA carboxylase alpha)
- SLC25A6 (solute carrier family 25 member 6)
- PRKN (parkin RBR E3 ubiquitin protein ligase)
- LRRK2 (leucine rich repeat kinase 2)
- POLR2E (RNA polymerase II, I and III subunit E)
- TK1 (thymidine kinase 1)
- ATXN2 (ataxin 2)
- RCC1 (regulator of chromosome condensation 1)
- APP (amyloid beta precursor protein)
- SMAD2 (SMAD family member 2)
- MOGS (mannosyl-oligosaccharide glucosidase)
- UBTF (upstream binding transcription factor)
- TUBB2A (tubulin beta 2A class IIa)
- TAFAZZIN (tafazzin, phospholipid-lysophospholipid transacylase)
- FGFR3 (fibroblast growth factor receptor 3)
- YLPM1 (YLP motif containing 1)
- LRRK1 (leucine rich repeat kinase 1)
- RAP1B (RAP1B, member of RAS oncogene family)
- RXRG (retinoid X receptor gamma)
- RAC2 (Rac family small GTPase 2)
- PKN2 (protein kinase N2)
- OGG1 (8-oxoguanine DNA glycosylase)
- MGLL (monoglyceride lipase)
- UBQLN1 (ubiquilin 1)
- SAFB2 (scaffold attachment factor B2)
- ANXA7 (annexin A7)
- POLD1 (DNA polymerase delta 1, catalytic subunit)
- PTEN (phosphatase and tensin homolog)
- MARK3 (microtubule affinity regulating kinase 3)
- CCDC92 (coiled-coil domain containing 92)

Gene set: CHGB
chromogranin B. This gene encodes a tyrosine-sulfated secretory protein abundant in peptidergic endocrine cells and neurons. This protein may serve as a precursor for regulatory peptides. [provided by RefSeq, Jan 2009] (NCBI Entrez Gene Database, 1114)
Link: http://www.ncbi.nlm.nih.gov/gene/1114
